Mumps virus strain Edinburgh 6: curated Gene Ontology annotations
Source: UniProt-GOA
Evidence codes: ISS sequence or structural similarity

host cell plasma membrane (cellular component, GO:0020002)
- SH (Small hydrophobic protein): located in, ISS

virion membrane (cellular component, GO:0055036)
- SH: located in, ISS
